Organism: Danio rerio
Source: FishEnrichr library GO Biological Process 2018
Set type: genes annotated to a Gene Ontology biological process

Genes (10):
cox17, cox14, coa5, cox19, cox20, pet100, sco2, pet117, coa3a, si:dkey-118j18

Gene set: mitochondrial respiratory chain complex IV assembly (GO:0033617)
